PFOCR Pathway Figure Associations 2023
Organism: Homo sapiens
Source: Harmonizome

PMC3068086__F7: BAD, BAX, CASP3
  Schematic overview of the network of enriched pathways related to HIV disease progression (Pathway Figure Optical Character Recognition, )
PMC2775888__F2: BAD, IFNG, STAT1
  Cellular mechanisms by which flavonoids and their metabolites protect against neuroinflammation and neuronal injury induced by 5-S-Cys-DA, DHBT-1 and related ROS (Pathway Figure Optical Character Recognition, )
PMC3249418__F3: CD4, CD69, CD86, CXCL13, CXCR5, PDC
  Migration of marginal zone precursor B cells regulated by type I interferon (IFN) and IL-17 (Pathway Figure Optical Character Recognition, )
PMC102215__F1: CAD, COCH, COMT
  Pathways to Lignin Monomers.The "metabolic grid" shown in this scheme incorporates the results of recent studies suggesting previously unexpected substrate specificities for F5H and COMT (; ; ) (Pathway Figure Optical Character Recognition, )
PMC3032315__F3: APC, BCL2, BCR, BMF, FAS
  Regulation of peripheral tolerance by the intrinsic and extrinsic apoptosis pathways in T and B cells (Pathway Figure Optical Character Recognition, )
PMC3114474__F1: EGFR, ERBB3, HGF, MET
  Mechanisms of Resistance to EGFR TKIs and Development of a New Generation of Drugs in Non-Small-Cell Lung Cancer. (Pathway Figure Optical Character Recognition, )
PMC2423434__F5: APC, CYP3A4, DDI1, DDI2
  Dynamically asserted instances of interactions (Pathway Figure Optical Character Recognition, )
PMC3225020__F1: GRB2, HGF, MET
  The c-MET (mesenchymal-epithelial transition factor) dependent signaling pathway (Pathway Figure Optical Character Recognition, )
PMC2538513__F4: SMAD2, SMAD3, SMAD4, TGFBR2
  Schematic illustration of the involvement of c-Ski and TGFB signaling pathway in nurse cell formation (Pathway Figure Optical Character Recognition, )
PMC1555658__F2: SCAP, SHH, SMO
  Cholesterol precursors and facial clefting (Pathway Figure Optical Character Recognition, )
PMC2730725__F1: L1CAM, SET, STRAP
  Nm23-H1suppression of tumor metastasis may depend on at least three pathways (Pathway Figure Optical Character Recognition, )
PMC2791157__F2: CDK2, FOXO3, PTEN
  Decomposition of Gene Expression State Space Trajectories (Pathway Figure Optical Character Recognition, )
PMC2839414__F7: APC, TLR1, TLR6
  Microbial Induction of Inflammatory Bowel Disease Associated Gene TL1A (TNFSF15) in Antigen Presenting Cells (Pathway Figure Optical Character Recognition, )
PMC2707240__F2: AKT1, AKT2, MTOR, PDCD4, RPS6
  Proposed model for As2O3-dependent activation of the mTOR pathway in a negative feedback regulatory manner in malignant cells (Pathway Figure Optical Character Recognition, )
PMC2635127__F4: MTOR, SMAD3, SMAD4
  PI3K/Akt non-Smad pathway (Pathway Figure Optical Character Recognition, )
PMC3221730__F2: LAT, NPHP4, TAFAZZIN, YAP1
  14-3-3 negatively regulates Hippo pathway signaling (Pathway Figure Optical Character Recognition, )
PMC2787458__F9: DVL2, LRP5, LRP6, SRC, WNT3A
  Wnt3a stimulates Src docking to, activation by, and phosphorylation of Dvl2 (Pathway Figure Optical Character Recognition, )
PMC3215729__F1: PDX1, PLP2, PNP
  Rv2607 from Mycobacterium tuberculosis Is a Pyridoxine 5'-Phosphate Oxidase with Unusual Substrate Specificity (Pathway Figure Optical Character Recognition, )
PMC2718282__F8: MAL, MYD88, TLR1, TLR2, TLR6
  The role of Mal connecting PI3K to TLR2/6 (Pathway Figure Optical Character Recognition, )
PMC2839263__F2: CDC42, LRP5, LRP6, RHOA, ROR2, RYK
  Emerging models for the role of Beta-arrestin in wingless (from Drosophila) and the oncogene int-1 (WNT) signalling (Pathway Figure Optical Character Recognition, )
PMC2819754__F2: APC, CD28, GATA3, IL4, IL4R, STAT6
  Transcriptional regulation of the differentiation of Th2 cells (Pathway Figure Optical Character Recognition, )
PMC2785495__F3: ATM, ATR, HNRNPK, MDM2
  Response of heterogeneous ribonuclear proteins (hnRNP) to ionizing radiation and their involvement in DNA damage repair (Pathway Figure Optical Character Recognition, )
PMC2896632__F1: EGFR, GRB2, MTOR, PTEN
  Signaling pathway of the KRAS protein (Pathway Figure Optical Character Recognition, )
PMC3036164__F8: EDN1, EDNRA, EDNRB, HAND2
  Alcama mediates Edn1 signaling during zebrafish cartilage morphogenesis (Pathway Figure Optical Character Recognition, )
PMC2492871__F5: ELF3, MYOCD, PLAUR, SERPINE2
  Networks top-ranked by Ingenuity Pathway analysis after knockdown of LSR1 (A-B) (Pathway Figure Optical Character Recognition, )
PMC138687__F1: BAMBI, EGF, SMAD2, SMAD4, SMAD6, SMAD7
  The TGFB signaling pathway, showing the activation cascade and points of inhibition (??) (Pathway Figure Optical Character Recognition, )
PMC2099483__F1: LEP, LEPR, SOCS3, STAT3
  Circadian oscillation in leptin signaling pathway in mouse brown fat (Pathway Figure Optical Character Recognition, )
PMC3089810__F2: BIK, BTK, GRB2, LYN, SRC
  Receptors, subcellular compartments and the regulation of peripheral B cell responses: the illuminating state of anergy (Pathway Figure Optical Character Recognition, )
PMC1502028__F4: EGFR, MTOR, PTEN, STAT3, TSC1
  EGFR and mTOR signaling network, and signaling mediator effects associated with rapamycin and/or EKI-785 treatments (Pathway Figure Optical Character Recognition, )
PMC2989866__F2: C3, C5, CD59, CR1, FH
  The Regulation of the CNS Innate Immune Response Is Vital for the Restoration of Tissue Homeostasis (Repair) after Acute Brain Injury: A Brief Review. (Pathway Figure Optical Character Recognition, )
